Organism: Canis lupus familiaris
Source: Gene Ontology annotations
Aspect: molecular function
Evidence codes: IEA electronic annotation

Genes annotated directly (1):
- SIRT5 (sirtuin 5): enables, IEA

GO term: protein-glutaryllysine deglutarylase activity
Catalysis of the reaction: N(6)-glutaryl-L-lysyl-[protein] + NAD+ + H2O = 2''-O-glutaryl-ADP-D-ribose + nicotinamide + L-lysyl-[protein].
Identifier: GO:0061697
Parent terms: is a NAD-dependent protein lysine deacylase activity
